# [3H]SYM2081

Organism: Homo sapiens
Source: DGIdb

Targets (7):
- GRIK4 (glutamate ionotropic receptor kainate type subunit 4): agonist; GuideToPharmacology
- GRIK3 (glutamate ionotropic receptor kainate type subunit 3): agonist; GuideToPharmacology
- SLC1A2 (solute carrier family 1 member 2): GuideToPharmacology
- GRIK1 (glutamate ionotropic receptor kainate type subunit 1): agonist; GuideToPharmacology
- GRIK5 (glutamate ionotropic receptor kainate type subunit 5): agonist; GuideToPharmacology
- GRIK2 (glutamate ionotropic receptor kainate type subunit 2): agonist; GuideToPharmacology
- SLC1A3 (solute carrier family 1 member 3): GuideToPharmacology
